# arterial system smooth muscle

Organism: Mus musculus
Source: Alliance of Genome Resources curated wild-type expression
Aspect: anatomical structure

Genes expressed here (5):
- Fn1 (fibronectin 1): (TS24, immunohistochemistry) PMID:7526952
- Efnb2 (ephrin B2): (TS27, knock-in reporter) PMID:11729236
- Ccn2 (cellular communication network factor 2): (TS22, RNA in situ) PMID:12712324
- Mmp17 (matrix metallopeptidase 17): (TS22, knock-in reporter) PMID:28926609
- Itga4 (integrin alpha 4): (TS24, immunohistochemistry) PMID:7526952

Further genes annotated to more specific terms (31):
Abhd2 Acta2 Actc1 Akr1b7 Apoh Carmn Ccn5 Csrp1 Csrp2 Dab2ip Dact1 Heyl Hspg2 Itgav Lclat1 Lmod1 Mc1r Myh11 Myocd Notch1 Ostf1 Pkd1 Prdm6 Rras2 Sco1
Scpep1 Sfrp1 Synpo2l Tmod1 Tnnt3 Tpm2

Identifier: EMAPA:36503
Parent terms: is a blood vessel smooth muscle; part of arterial system
Child terms with annotated genes: aorta smooth muscle (19); artery smooth muscle (19); arteriole smooth muscle (1)
